Organism: Xenopus tropicalis
Source: Gene Ontology annotations
Aspect: molecular function
Evidence codes: IEA electronic annotation

Genes annotated directly (2):
- ezh1 (enhancer of zeste 1 polycomb repressive complex 2 subunit): enables, IEA
- ezh2 (enhancer of zeste 2 polycomb repressive complex 2 subunit): enables, IEA

GO term: histone H3K27 trimethyltransferase activity
Catalysis of the reaction: L-lysyl27-[histone H3] + 3 S-adenosyl-L-methionine = 3 H+ + N6,N6,N6-trimethyl-L-lysyl27-[histone H3] + 3 S-adenosyl-L-homocysteine. This reaction is the successive addition of three methyl groups to the unmethylated lysine residue at position 27 of histone H3, producing histone H3K27me3.
Identifier: GO:0140951
Synonyms: histone H3-K27 trimethylase activity; histone H3K27 mono/di/trimethylase activity; histone H3K27 trimethylase activity; histone lysine N-trimethyltransferase activity (H3-K27 specific)
Parent terms: is a histone H3K27 methyltransferase activity
